# mmu-miR-484 (microRNA 484)

Organism: Mus musculus
Source: RegNetwork

Targets (337):
Nr6a1, Lgi4, Map2, Hnrnpul2, Hdgfl3, Phf23, Nfia, Nxn, Gtf2a1l, Rab3b, Eif4g1, Tmem260, Trim33, Defb29, Epha2, Strn, Tgfbr3, Hook2, Kcnc1, Acvr1b, Arpc3, Med13l, Tymp, Add2, Hipk1,
Gap43, Qtman, Tex264, Hivep2, Esyt1, Gdnf, Preb, Nxph2, Tbc1d17, Adrb2, Tbkbp1, Eda, Heyl, Bcl2l1, Arhgef15, Ppib, Stx17, Dag1, Kcnj11, Cntfr, Tnfaip1, Rnf123, Ppfia3, Septin6, Lrrc71,
Dnmt3a, Rhov, Smg9, Asprv1, Psmd3, Chrd, Ccdc172, Emx1, Ubap2l, Zfp282, Ttll3, Nkx2-5, Dcaf11, Zfhx2, Got1, Trim66, Nav1, Pgbd5, BC051070, Kcnk6, Pde3b, Col12a1, Dbndd2, AI661453, Mycbp2,
Fance, Shh, Tmem101, Kdm4a, Ager, Prr14l, Ascc1, Ptprf, Nme6, Gfm1, Mta3, Peg10, Alkbh5, Ier2, Tmem198b, Nup54, Il21r, Xpo7, Mapk8, Fut9, Stx18, Foxo4, Rassf1, Tmem86a, Gpat2,
Rexo2, Cd82, Loxl3, Rgs9bp, Hspg2, Rbpms2, Nhp2, Fkbp15, Kcna1, Rpa2, Dnd1, Washc4, Gabpa, Amigo1, Rap1gap2, Ankrd52, Tceanc2, Smarcc2, Susd4, Kalrn, Myog, Clk3, Zkscan8, Ccar2, Amer3,
Bcl7b, Parpbp, Ccdc30, Arfgef2, Frmpd4, Psrc1, Prrc2a, Dhx57, Hycc1, Tmod4, Sema4g, Flot1, Mthfr, Prrt2, Chd8, Tfeb, Kmt2a, Tenm4, Cachd1, Hic2, Yipf2, Tor1b, Naga, Tmed8, Cabp1,
Pla2g10, Cxcl5, Rtn2, Apbb2, Sorbs2, Dennd5a, Srrm4, Lrtm1, Celsr2, Rph3a, Kdm2a, Znrf1, H2-Ob, Slc36a1, Tnrc6c, Mtf2, Adam15, Tmem201, Fam110b, Gmds, Tet3, Ube2m, Ldb1, Clock, Nat8l,
Notch3, Tbc1d24, Nfkbiz, Slc8a2, Zyg11b, Scyl1, Zfp212, Mink1, Nfe2l1, Mafg, Cntnap1, Hoxa5, Myrf, Serpina3n, Rarg, Bahd1, Ankrd12, Gigyf1, Pef1, Mapk4, Zfyve27, Hnf1a, Ppp4r1, Neo1, Arf5,
Hoxd4, Sbno1, Map3k11, Plekhh2, Grb10, Crtc2, Dolpp1, Lamtor1, Prm1, Lbh, Phc2, Dgkg, Dll4, Chd3, Hic1, Aebp2, Tnrc6b, Slc12a4, Sertad1, Ei24, Krt71, Krt28, Ddx52, Vma12, Gdap1l1,
Dlst, Tbc1d13, Adam11, Lypla2, Mgat1, Enpep, Lrrc20, Pkp3, Slc35h1, Cib1, Lzts3, Sap130, Serpina3b, Elk1, Cdhr2, Fgf1, Acoxl, Dab2ip, Ttc28, Arhgap44, Shf, Sp6, Stox2, Fam110a, Lhfpl4,
Ripk3, Lrrtm4, Snn, Cyren, Psme3, Zic1, Prpf4b, Wnt8a, Arhgef25, Zc3h7b, Osr1, Aph1a, M6pr, Nudt16l1, Dpysl2, Fam168a, Tex261, Pcdh7, Zscan12, Fabp2, Sp140, Fbxo38, Trps1, Sohlh1, Mgat5,
Ncan, Ccdc42, Mzt1, Zic5, Vps16, Mtf1, Usp2, Bbc3, Gucd1, Emc6, Dcbld2, Kcnh3, Kcnc3, Kif4, Slc68a2, Kdr, Rab1b, Per1, Irf2bp1, Igsf9, Fcgrt, Slc25a28, Cenpb, Mon2, Slc4a4,
Tor2a, Dhx9, Apba1, Cep41, Slc6a17, Med8, Cwc27, Fras1, Pou5f1, Dcp1a, Kcnj10, Dctn3, Dach1, Dele1, Hoxb4, Ipo11, Mapk7, Asb1, Ptpre, Ppil1, Mybphl, Zfp362, Trappc3, Stx5a, Ythdf3,
Dcaf8, Retreg1, Apc2, Eif4g2, Fxyd7, Elovl3, Duox2, Parp16, Htt, Nsun4, Slc6a1, Jph4
